delta-type opioid receptor binding (GO:0031850)
Mus musculus, miEAA, GO Annotations indirect mature

microRNAs (3):
mmu-miR-7b-5p, mmu-miR-425-5p, mmu-miR-34b-5p
